# IQGAP1

Organism: Homo sapiens
Source: miEAA, miRTarBase mature

microRNAs (12):
- hsa-miR-124-3p
- hsa-miR-136-3p
- hsa-miR-192-5p
- hsa-miR-215-5p
- hsa-miR-3074-3p
- hsa-miR-324-3p
- hsa-miR-376a-3p
- hsa-miR-449b-3p
- hsa-miR-506-3p
- hsa-miR-506-5p
- hsa-miR-544a
- hsa-miR-92a-3p
